Relations of Homo sapiens SCARB2 in MSigDB transcription factor motif sets, through Pathway Commons

SCARB2 has its expression controlled by NR3C1.